chromosome organization (GO:0051276)
Caenorhabditis elegans, WormEnrichr library GO Biological Process GeneRIF

Set type: genes linked to the term through PubMed papers that mention both

Genes (45):
- wapl-1 (WAPL domain-containing protein;Wings apart-like protein homolog 1)
- hcp-4 (HoloCentric chromosome binding Protein)
- hcp-3 (Histone H3-like centromeric protein hcp-3)
- let-418 (Protein let-418)
- gsp-2 (Serine/threonine-protein phosphatase PP1-beta)
- fkb-6 (peptidylprolyl isomerase)
- wsp-1 (CRIB domain-containing protein)
- met-2 (Histone-lysine N-methyltransferase met-2)
- pch-2 (Putative pachytene checkpoint protein 2)
- npp-20 (Protein SEC13 homolog)
- set-17 (Histone-lysine N-methyltransferase set-17)
- xnd-1 (X chromosome NonDisjunction factor)
- helq-1 (Helicase POLQ-like)
- coh-3 (Rad21/Rec8-like protein C-terminal eukaryotic domain-containing protein)
- capg-1 (Condensin complex subunit capg-1)
- cul-2 (Cullin-2)
- apr-1 (Adenomatous polyposis coli protein;Adenomatous polyposis coli protein-related protein 1)
- rtel-1 (Regulator of telomere elongation helicase 1 homolog)
- lin-53 (putative histone-binding protein lin-53)
- morc-1 (ATPase morc-1)
- rfs-1 (RAD51-like protein 1)
- nurf-1 (Bromo domain-containing protein;Bromodomain-containing protein;DDT domain-containing protein;Nucleosome-remodeling factor subunit NURF301;Nucleosome-remodeling factor subunit NURF301-like)
- nos-1 (Nanos-type domain-containing protein)
- ndc-80 (Kinetochore protein ndc-80)
- top-2 (DNA topoisomerase 2 top-2)
- klp-16 (Kinesin motor domain-containing protein)
- mrg-1 (Mortality factor related protein 1)
- lin-35 (Retinoblastoma-like protein homolog lin-35)
- rad-51 (DNA repair protein RAD51 homolog)
- knl-2 (Kinetochore null protein 2)
- coh-4 (Rad21/Rec8-like protein C-terminal eukaryotic domain-containing protein)
- nos-2 (Nanos-type domain-containing protein)
- sid-1 (Systemic RNA interference defective protein 1)
- ubxn-3 (UBX domain-containing protein 3)
- jmjd-5 (JmjC domain-containing protein 5;N-acetyltransferase domain-containing protein)
- mel-28 (Protein mel-28)
- cec-4 (Chromo domain-containing protein cec-4)
- ska-1 (SKA complex subunit 1)
- gsp-1 (Serine/threonine-protein phosphatase PP1-alpha)
- lem-3 (Ankyrin repeat and LEM domain-containing protein 1 homolog)
- klp-15 (Kinesin motor domain-containing protein)
- scc-3 (Cohesin subunit scc-3)
- spd-1 (Protein regulator of cytokinesis 1)
- klp-18 (Kinesin motor domain-containing protein)
- rbr-2 (Lysine-specific demethylase rbr-2)
